Organism: Homo sapiens
Source: ChEA3, ARCHS4 co-expression library
Content: the 300 genes whose expression follows the factor's most closely across public RNA-seq samples

Co-expressed genes (300):
ZMYND19P1, APTX, MKRN5P, IGHVIII-2-1, NOS2P4, GEMIN8, PSMB5, OR52J3, CHCHD4P3, APEX1, ILF2, FGFR3P1, H2AZ1, PSMA4, NR6A1, RAN, PRDX3, CDC123, CKS1B, EEF1DP7, TOMM5, LDHB, MRPS18A, NHP2, SNRPC,
ADSL, SNRNP40, SINHCAF, IDH1, BCCIP, TPI1, RPP25L, ATP5PO, GINS2, THYN1, ACAT2, GMNN, PAICS, SUMO2, RPL15, BANF1, TERF1, ABRACL, GGCT, GNPAT, EEF1E1, ZFP3, NOP10, ZC3HC1, TIMCC,
TGIF2, CRIPTO, MRPL11, SRP9, SNRPD2, PSMB7, MRPL15, LSM12, SUMO1, PSMA3, SLC25A5, AASS, POLR3G, PSMB1, MAD2L2, PPIL1, B4GALT3, UQCRC1, CNIH4, PSMA2, L1TD1, PSAT1, USP44, MRPL55, EIF3I,
PRDX1, MPRIP, TIMM13, SSBP1, COX6A1, PSMB3, VRK1, CHCHD4, HELLS, TAS2R2, EVI2A, ALG8, RTP4, DPH5, PRMT5, PHB1, MORF4L1, OR4C7P, RPS5, CIAPIN1, NDUFS5, ARHGEF12, HMGN3, OIP5, ATP5MC1,
NME1, MAD2L1, GEMIN7, PSMD11, EXOSC8, NPM1, NUTF2, MARS1, MSH2, EXOSC7, MRPS7, HNRNPA1P29, NOB1, MRPL51, STOML2, PFDN1, NOP16, SF3B5, CIAO2A, MRPL39, MINK1, ANAPC11, KCTD9P4, SDHAF3, EXOSC3,
GSTP1, ZNF581, PDHB, MRPL27, POLR2F, ANGPTL6, JAGN1, UBE2T, RBM4, FDFT1, CCT3, TMEM177, TOMM22, DCAF13, PSMA5, TMEM258, MRPL50, CPSF3, SNRPG, DGUOK, TIMM23, COA3, NDUFA13, PSMA1, CHCHD3,
UBE2N, PSMB6, CDC42BPB, SFR1, POP7, XRCC5, HSPE1, RFC4, NDUFV2, ZNF22, MCM3, NIF3L1, DDOST, OSTC, ACP1, RTCB, SNRNP25, ROMO1, THOC3, HSD17B10, SNRPD1, HAUS1, IMP4, AKR1A1, CNMD,
XRCC6, AK4, COA4, CCT2, TXNDC17, ADH5, EXOSC5, PSMD4, MRPS15, ACTL6A, HMGB1, MMADHC, IMP3, MRPL16, PSMD14, CCT8, NDP, COPS8, TMEM11, RAD51AP1, BEND3, CKS2, MRPL13, CDC7, ZFP42,
MRPL44, RFC2, RFC3, LSM3, MRPL3, MRPL22, MRPL43, NAE1, ATIC, SNRPD3, MRPS14, PSMB2, POLR2I, DNAJC19, UMPS, SNRPF, HMGB3, NIFK, LSM2, FDPS, PARP2, NUP107, SSB, NUDT5, ATP5MC2,
CXADR, LSM7, CUTA, KPNA2, PAK1IP1, LAMTOR2, PRIM1, SAAL1, MTCH2, HESX1, TAF9, MRPS21, SNRPA1, ABT1, TMEM208, TARBP2, CCT4, DRG1, RPP30, MRPL21, BNIP3P17, CNBP, LSM5, EPN1, POLR2G,
PQBP1, ATP5PB, GIPR, TMEM229A, SIRAL1, FANCL, EIF3M, SNRPB, MDH1, MAGOHB, CACYBP, GPN3, SARNP, DPY30, VSIG10, NASP, CBR1, TOMM6, TMEM14B, ZWINT, NUP37, NDUFC2-KCTD14, SRP14, DTYMK, YAE1,
ZC3H7B, TLN1, ESYT2, SPTAN1, EIF6, RPS14, APP, CDCA7L, TMX2, TRAPPC6A, HECTD4, EMG1, UBE2V2, DCTPP1, MFAP2, TMEM216, UNG, RPS3, MRPL47, MYH9, SEC13, MIS18A, NDUFS2, FKBPL, GTF3C6

Transcription factor: ZNF691 (zinc finger protein 691)
